Annular pancreas
Homo sapiens, DisGeNET, all sources

UMLS: C0149955
Class: Congenital Abnormality

Score 0.1 to 0.3 (16):
- GDF1 (growth differentiation factor 1)
- IHH (Indian hedgehog signaling molecule)
- FOXF1 (forkhead box F1)
- RERE (arginine-glutamic acid dipeptide repeats)
- FLI1 (Fli-1 proto-oncogene, ETS transcription factor)
- GABRD (gamma-aminobutyric acid type A receptor subunit delta)
- MYCN (MYCN proto-oncogene, bHLH transcription factor)
- RARB (retinoic acid receptor beta)
- SKI (SKI proto-oncogene)
- KCNAB2 (potassium voltage-gated channel subfamily A regulatory beta subunit 2)
- RECQL4 (RecQ like helicase 4)
- SIK3 (SIK family kinase 3)
- SETBP1 (SET binding protein 1)
- PRDM16 (PR/SET domain 16)
- STRA6 (signaling receptor and transporter of retinol STRA6)
- RFX6 (regulatory factor X6)

Score below 0.1, mostly text-mined (3):
PDX1, SPINK1, UTRN
